abnormal bronchus-associated lymphoid tissue morphology
Mus musculus, Mouse Genome Informatics, Mammalian Phenotype annotations of single-gene genotypes

any structural anomaly of the regional immune system located near the bronchus

Identifier: MP:0002393
Synonyms: abnormal bronchial-associated lymphoid tissue morphology
Parent terms: is a abnormal immune system organ morphology

Genes whose perturbation gives this phenotype (1):
- nad: nad/nad PMID:16542671
